Phenotype: Lower limb undergrowth
Species: Homo sapiens
Database: Human Phenotype Ontology gene annotations
Description: Leg shortening because of underdevelopment of one or more bones of the lower extremity.
Identifier: HP:0009816
Synonyms: Hypoplasia involving bones of the lower limbs; Hypoplasia of the lower limbs; Underdeveloped lower limb bones
Parent terms: is a Aplasia/hypoplasia involving bones of the lower limbs; is a Limb undergrowth
Child terms with annotated genes: Short lower limbs (14)

Genes with this phenotype in their diseases (4):
- CHUK (component of inhibitor of nuclear factor kappa B kinase complex): cocoon syndrome (OMIM:613630, 2/2)
- NOG (noggin): multiple synostoses syndrome 1 (OMIM:186500)
- PAPSS2 (3'-phosphoadenosine 5'-phosphosulfate synthase 2): spondyloepimetaphyseal dysplasia, PAPSS2 type (OMIM:612847)
- SHOX (SHOX homeobox): SHOX-related short stature (ORPHA:314795, very frequent)

Further genes annotated to more specific terms (13):
ADNP EXT1 LAMA5 SLC26A2 FN1 GNA11 ARL6IP6 EXT2 ALPL PPIB COL2A1 MMP13 PTBP1
